Disease: autoinflammatory disease
Species: Homo sapiens
Database: Alliance of Genome Resources disease annotations
Description: A primary immunodeficiency disease that is characterized by the activation of innate immune cells without an infection or injury being present, thus kickstarting the release of cytokines and other immune responses, causing fever and inflammation.
Identifier: DOID:0051000
Parent terms: is a primary immunodeficiency disease; is a Fever; is a Inflammation
Child terms with annotated genes: proteasome-associated autoinflammatory syndrome (8); autoinflammation, panniculitis, and dermatosis syndrome (1); neonatal nephrocutaneous inflammatory syndrome (1); neonatal inflammatory skin and bowel disease 1 (1); Majeed syndrome (1); TNF receptor-associated periodic syndrome (1); familial cold autoinflammatory syndrome (4); Familial Behcet-Like Autoinflammatory Syndrome (1); Hereditary Autoinflammatory Diseases (93)
Evidence codes: IAGP association of genotype and phenotype; IDA direct assay

Associated genes (2):
- IL17A (interleukin 17A): implicated, IDA PMID:21637346
- IL1RN (interleukin 1 receptor antagonist): implicated, IDA PMID:16899778

Associated genes: implicated, IAGP (4):
HTR1A, NOD2, SHARPIN, SOCS1

Further genes annotated to more specific terms (94):
- LPIN2 (lipin 2)
- VIM (vimentin)
- STING1 (stimulator of interferon response cGAMP interactor 1)
- IL21R (interleukin 21 receptor)
- THBD (thrombomodulin)
- FAS (Fas cell surface death receptor)
- TLR4 (toll like receptor 4)
- IFNG (interferon gamma)
- IL2 (interleukin 2)
- MIR155 (microRNA 155)
- CTLA4 (cytotoxic T-lymphocyte associated protein 4)
- CAT (catalase)
- RNF31 (ring finger protein 31)
- HLA-B (major histocompatibility complex, class I, B)
- NAT2 (N-acetyltransferase 2)
- NLRP12 (NLR family pyrin domain containing 12)
- ICAM1 (intercellular adhesion molecule 1)
- ADAM17 (ADAM metallopeptidase domain 17)
- ITGAM (integrin subunit alpha M)
- PSMB9 (proteasome 20S subunit beta 9)
- TLR8 (toll like receptor 8)
- LYST (lysosomal trafficking regulator)
- POMP (proteasome maturation protein)
- SOD1 (superoxide dismutase 1)
- STAT3 (signal transducer and activator of transcription 3)
- NLRC4 (NLR family CARD domain containing 4)
- ABCB1 (ATP binding cassette subfamily B member 1)
- IL18 (interleukin 18)
- IL10 (interleukin 10)
- IL23R (interleukin 23 receptor)
- FUT2 (fucosyltransferase 2 (H blood group))
- CYP3A4 (cytochrome P450 family 3 subfamily A member 4)
- PSMB10 (proteasome 20S subunit beta 10)
- PSMB4 (proteasome 20S subunit beta 4)
- LPA (lipoprotein(a))
- TLR3 (toll like receptor 3)
- IL6 (interleukin 6)
- OTULIN (OTU deubiquitinase with linear linkage specificity)
- PTPN22 (protein tyrosine phosphatase non-receptor type 22)
- DHCR7 (7-dehydrocholesterol reductase)
- PSMG2 (proteasome assembly chaperone 2)
- MMP9 (matrix metallopeptidase 9)
- PON1 (paraoxonase 1)
- VDR (vitamin D receptor)
- ITGA2 (integrin subunit alpha 2)
- CCR5 (C-C motif chemokine receptor 5)
- CCL2 (C-C motif chemokine ligand 2)
- TNFAIP3 (TNF alpha induced protein 3)
- SLC11A1 (solute carrier family 11 member 1)
- CRP (C-reactive protein)
- CYP1A1 (cytochrome P450 family 1 subfamily A member 1)
- VEGFA (vascular endothelial growth factor A)
- POMC (proopiomelanocortin)
- IKBKG (inhibitor of nuclear factor kappa B kinase regulatory subunit gamma)
- PIK3CG (phosphatidylinositol-4,5-bisphosphate 3-kinase catalytic subunit gamma)
- EGFR (epidermal growth factor receptor)
- MMP2 (matrix metallopeptidase 2)
- TNFRSF1A (TNF receptor superfamily member 1A)
- F2 (coagulation factor II, thrombin)
- PSMB5 (proteasome 20S subunit beta 5)
- ACE (angiotensin I converting enzyme)
- IL1B (interleukin 1 beta)
- HMOX1 (heme oxygenase 1)
- MBL2 (mannose binding lectin 2)
- NSMAF (neutral sphingomyelinase activation associated factor)
- IGF1 (insulin like growth factor 1)
- PSMB8 (proteasome 20S subunit beta 8)
- FCGR3A (Fc gamma receptor IIIa)
- WDFY4 (WDFY family member 4)
- CD40LG (CD40 ligand)
- MEFV (MEFV innate immunity regulator, pyrin)
- CPB2 (carboxypeptidase B2)
- CFB (complement factor B)
- IL6ST (interleukin 6 cytokine family signal transducer)
- SERPINE1 (serpin family E member 1)
- MTHFR (methylenetetrahydrofolate reductase)
- VWF (von Willebrand factor)
- ADIPOQ (adiponectin, C1Q and collagen domain containing)
- MVK (mevalonate kinase)
- WDFY3 (WD repeat and FYVE domain containing 3)
- NOS3 (nitric oxide synthase 3)
- STAT4 (signal transducer and activator of transcription 4)
- HLA-DQB1 (major histocompatibility complex, class II, DQ beta 1)
- IL4 (interleukin 4)
- EDN1 (endothelin 1)
- NLRP3 (NLR family pyrin domain containing 3)
- TNF (tumor necrosis factor)
- TLR2 (toll like receptor 2)
- PROZ (protein Z, vitamin K dependent plasma glycoprotein)
- PSMB11 (proteasome subunit beta 11)
- TGFB1 (transforming growth factor beta 1)
- PLCG2 (phospholipase C gamma 2)
- HLA-DRB1 (major histocompatibility complex, class II, DR beta 1)
- IRF8 (interferon regulatory factor 8)
